Organism: Pseudomonas aeruginosa PAO1
Source: Gene Ontology annotations
Aspect: molecular function
Evidence codes: EXP inferred from experiment; IBA biological aspect of ancestor; IEA electronic annotation; IMP mutant phenotype

Genes annotated directly (1):
- hemB (delta-aminolevulinic acid dehydratase): enables, EXP PMID:16819823; IMP PMID:9529530; IEA; IBA

GO term: porphobilinogen synthase activity
Catalysis of the reaction: 2 5-aminolevulinate = 2 H2O + H+ + porphobilinogen.
Identifier: GO:0004655
Synonyms: aminolevulinate dehydratase activity; delta-aminolevulinic acid dehydratase activity
Parent terms: is a hydro-lyase activity
